# GO0070652 haus complex

Organism: Homo sapiens
Source: miEAA, miRWalk GO mature

microRNAs (15):
hsa-let-7b-5p, hsa-miR-103a-3p, hsa-miR-124-3p, hsa-miR-16-5p, hsa-miR-192-5p, hsa-miR-193b-3p, hsa-miR-196a-5p, hsa-miR-20a-5p, hsa-miR-215-5p, hsa-miR-222-3p, hsa-miR-26b-5p, hsa-miR-320a-3p, hsa-miR-590-3p, hsa-miR-92a-3p, hsa-miR-93-5p
